Organism: Sus scrofa
Source: Gene Ontology annotations
Aspect: molecular function
Evidence codes: IEA electronic annotation

Genes annotated directly (1):
- UBR2: enables, IEA

GO term: histone H2A ubiquitin ligase activity
Catalysis of the transfer of ubiquitin to a histone H2A substrate.
Identifier: GO:0141053
Parent terms: is a histone ubiquitin ligase activity
